Organism: Homo sapiens
Source: Rat Genome Database Pathway Ontology annotations
Evidence codes: TAS traceable author statement

Genes annotated directly (6):
- ABCB1 (ATP binding cassette subfamily B member 1): TAS PMID:19733976
- ABCG2 (ATP binding cassette subfamily G member 2 (JR blood group)): TAS PMID:19733976
- CYP1A1 (cytochrome P450 family 1 subfamily A member 1): TAS PMID:19733976
- CYP2D6 (cytochrome P450 family 2 subfamily D member 6 (gene/pseudogene)): TAS PMID:19733976
- CYP3A4 (cytochrome P450 family 3 subfamily A member 4): TAS PMID:19733976
- CYP3A5 (cytochrome P450 family 3 subfamily A member 5): TAS PMID:19733976

Pathway: gefitinib pharmacokinetics pathway
The pathway of processing - absorption, distribution, metabolism or elimination - of gefitinib. Gefitinib is the first selective inhibitor of EGFR whose mutations within the tyrosine kinase domain have been associated with hyperactive epidermal growth factor signaling in non-small cell lung cancers. Genetic variations can result in changes in the availability of the drug.
Identifier: PW:0000870
Parent terms: is a gefitinib drug pathway
